GOBP_NEGATIVE_REGULATION_OF_T_CELL_DIFFERENTIATION_IN_THYMUS
Mus musculus, MSigDB 2026.2.Mm, GO biological process

negative regulation of T cell differentiation in thymus

Exact source: GO:0033085

Members (11):
Ptpn2, Foxj1, Cdkn2a, Zc3h8, Rag2, Ihh, Erbb2, Zfp608, Nfkbid, Tmem131l, Bmp4
